microRNA set: Olfm3
Species: Mus musculus
Database: miEAA, NPInter mature

microRNAs (3):
mmu-miR-875-3p mmu-miR-218-1-3p mmu-miR-704
